GO term: DNA-DNA tethering activity
Species: Homo sapiens
Database: Gene Ontology annotations
Description: Bridging together two regions of a DNA molecule.
Identifier: GO:0106260
Synonyms: double-stranded DNA bridging; dsDNA bridging
Parent terms: is a double-stranded DNA binding; is a molecular adaptor activity
Child terms with annotated genes: chromatin loop anchoring activity (9)
Aspect: molecular function
Evidence codes: TAS traceable author statement

Genes annotated directly (1):
- FIRRE (firre intergenic repeating RNA element): enables, TAS PMID:31048766

Further genes annotated to more specific terms (9):
- AHDC1 (AT-hook DNA binding motif containing 1)
- CASC11 (cancer susceptibility 11)
- CCAT1 (colon cancer associated transcript 1)
- CTCF (CCCTC-binding factor)
- LINC00941 (long independently transcribed non-coding RNA 941)
- MSL2 (MSL complex subunit 2)
- PCBP2 (poly(rC) binding protein 2)
- RUVBL2 (RuvB like AAA ATPase 2)
- ZIC1 (Zic family zinc finger 1)
